GO term: meiotic recombination checkpoint signaling
Species: Xenopus laevis
Database: Gene Ontology annotations
Description: A signaling process that contributes to a meiotic recombination checkpoint, that acts during late prophase I (pachytene) and prevents segregation of homologous chromosomes until recombination is completed, ensuring proper distribution of the genetic material to the gametes.
Identifier: GO:0051598
Synonyms: meiotic recombination checkpoint; pachytene checkpoint; signal transduction involved in meiotic recombination checkpoint
Parent terms: is a meiotic cell cycle checkpoint signaling; is a negative regulation of meiotic nuclear division
Aspect: biological process
Evidence codes: ISS sequence or structural similarity

Genes annotated directly (1):
- hormad1.S (HORMA domain containing 1 S homeolog): acts upstream of or within, ISS
